Organism: Homo sapiens
Source: ChEA3 tissue library, colon
Content: genes co-expressed with the factor in samples of this tissue

Co-expressed genes (300):
SLC25A24P1, ACOT6, RP11-214K3.25, RP11-474N8.9, RP13-210D15.9, PARP4P3, DEFB109A, RP13-210D15.4, AP005242.1, RP11-262H14.11, CYP4A26P, MGAM2, HMGN2P38, CLDN34, XX-FW81066F1.2, RP11-1221G12.2, BP-2171C21.2, RP11-141C7.5, ABCB1, DEFB131A, RP11-885B4.2, NBPF5P, RP11-402G3.5, RP3-511B24.5, ZNF839P1,
AC016582.2, IFITM4P, SPDYE18, ENPP7P2, CTD-2207L17.1, RP11-481L19.2, RP11-303G3.6, RP11-403I13.4, DEFB109B, RP11-84A14.6, GIMD1, RP11-481L19.3, DEFB109D, RP4-614O4.11, CTXN2, RP11-382B18.5, PPP1R2P1, CDRT15, SULT1A3, CTD-2313N18.7, RP11-404P21.9, PPP1R2P2, PDZK1P1, RP11-157L3.6, SEC16B,
RP3-465N24.5, AC055876.1, MOXD2P, RP11-369J21.13, ENPP7P7, MED28P7, DASS-23B5.1, AC130709.1, OR5BK1P, AC009120.3, FBP2, OR52H2P, AC004381.8, GPR79P, SPINK7, ENPP7P3, GRIFIN, RP11-74M13.5, RP11-727A23.8, HMGN2P47, PFN1P6, CTC-295J13.3, OR52V1P, RP1-172N19.1, RP11-15B24.3,
HMGN2P35, PRSS51, KIF28P, HMGB1P35, RP11-119D9.4, OR5AH1P, RP11-553K23.2, C5orf67, AC025263.3, RP11-403I13.9, AC131097.4, UOX, RP11-204M4.2, RP11-266K4.1, MRPS6P2, AC007283.4, FAM25BP, GLUD1P6, PFN1P3, AC090958.5, TRGV1, FAM25G, FAM25A, RPSAP41, RP11-586K12.13,
RP11-100G15.12, AC144568.4, BMS1P7, CEACAM20, RP11-690I21.3, ENPP7P4, RFPL1, HSFY2, CTC-250P20.2, RP11-23J9.7, AP002884.2, RP11-508N22.9, PFN1P4, AC005779.2, MRPL35P3, ANTXRLP1, TTC36, AC007228.8, HCG22, OR8T1P, SLC6A21P, NUP210P3, RP11-50E11.2, RPL13P6, RP11-741G21.1,
PGBD4P3, BMS1P3, AC213203.1, OR2A1, CPLX3, KCNK4, ENPP7P1, SMURF2P1, SERTM2, RP11-343C2.7, CTD-2547E10.6, ST3GAL1P1, ERLEC1P1, CTC-459F4.6, RP5-937E21.8, RP13-33H18.1, ZNF705A, TDH, RP11-433C9.3, AC010642.2, ALX3, RP11-894J14.5, GS1-124K5.8, STRIP1, RP11-343C2.9,
RP11-58C22.1, RP11-392E22.5, AC018804.6, NUPR2, RBMY2EP, KRT89P, RP5-875O13.6, RP11-1223D19.1, RAB28P5, PTP4A1P6, R3HDML, AC114737.3, DCST1, VPS11, RP11-440I14.4, RP11-402G3.3, SIGLEC22P, RPS21P4, FAM238A, RAB40AL, RP11-23J9.6, TEX12, ULK4P2, NBPF6, RP11-403P17.5,
SNX18P26, HMGN2P27, RP11-55J15.2, RP11-12A20.11, GJA9, RP11-64D22.5, GABARAPL3, RP11-645C24.4, AC010547.9, CH17-478G19.2, BMS1P2, GOLGA8M, PFN1P8, TRIM26BP, CSPG4P13, RPL7P42, OR2C3, RP11-551L14.8, PTCHD3P1, CCDC192, CCDC179, CEP164P1, RP11-340E6.1, NUS1P2, RP4-777O23.3,
PZP2P, CD99P1, CR848007.2, SCAMP1, FAM90A2P, BMS1P4, VENTXP6, RP11-330M2.4, RP11-113C12.4, UBE2L2, MRPL42P4, YTHDF3, NKX2-2, KRTAP5-2, MIPEPP3, ETDB, ZNF883, FAM86HP, CCL27, TRIM17, RP11-100G15.10, GLUD1P2, TEX21P, SMIM10L2B, RP11-495P10.10,
ANKRD18CP, PGA5, PFN1P10, RP11-505K9.4, KRT73, RP11-206L10.8, CALR4P, RP11-106M3.2, TMED11P, AC073135.8, CICP6, RP11-69H7.2, RP11-98L12.2, CLEC20A, RP11-123K3.4, LDC1P, MT1CP, ADAM20P1, OR14A2, RP11-141C7.2, AC007272.3, AC007875.2, OR7E13P, RP1-302G2.5, AC068279.3,
AC092835.2, UBE2Q2P11, RP11-192I24.1, RP11-248C1.3, HNRNPA1P62, CSPG4P5, AF011889.5, GPR61, OR6E1P, FAM187B2P, RP11-6B6.3, RP11-295P9.13, NIPA2P1, LINC00674, IMPA1P1, RP11-572F4.1, RP11-702H23.2, BTNL10P, RP11-96C23.11, ATE1OSP, ZCCHC18, ACR, AC073464.7, RP11-697N18.3, NPPA,
ZFP92, LILRP2, ALG1L2, AC023908.1, RPL23AP34, PLGLA, INCA1, PCBP2, AC000095.12, RP11-453E17.3, BP-2189O9.2, RP4-533D7.3, SPTLC1P1, RP11-12A20.13, TPBGL, SERGEF, CYP4F23P, TRAJ53, CYP4F29P, U82670.9, RP11-353N4.5, NKX6-2, BPIFB9P, RP13-512J5.1, AL450992.6

Transcription factor: TLX1 (T cell leukemia homeobox 1)
